Organism: Homo sapiens
Source: Enrichr library TISSUES Curated 2025
Set type: genes or proteins expressed in a tissue or cell type
Resource: https://tissues.jensenlab.org/Search

Genes (335):
PFKP, RPL18, ATP5F1B, RPL12, DCTN2, TSC2, VPS72, RAN, U2AF2, HSPA9, SNRPD2, NEDD1, XRCC6, NEK2, MPHOSPH6, TUFM, ABCB9, DNAJA1, CSF1, YWHAE, LRIG1, RPL29, FKBP3, SAXO6, WDR1,
NIN, FANCA, CPAP, RNF41, VPS13A, MRPL13, TBC1D31, PIBF1, PHB2, TRIM28, LMNB1, MPHOSPH8, RFX5, HSPD1, RPSA, CDK5RAP2, DDX1, SIGMAR1, EEF1B2, CHCHD3, CLASP1, ANP32B, ANXA6, RPS9, TUBG1,
RPS15A, DDX5, SPICE1, GARS1, CCT3, CEP78, RPL8, RPL38, QARS1, CROCC, RPS4X, VIM, CEP63, TOX4, RACK1, KRT5, H4C15, RPL27A, HSP90AB1, TUBB4B, CKAP5, KPNA4, EIF3E, S100A4, SSNA1,
ITGB2, DECR1, PRPF8, HAUS3, RPS12, CEP43, RPS15, MCM6, RPL19, HNRNPK, KRT9, THRAP3, OFD1, DOCK2, TUBB4A, ANKRD26, FANCD2, MAPRE1, RPS5, DCTN1, CEP89, CCT8, EIF3L, ATP5MK, DYNC1LI1,
GAPDH, ALMS1, ACTR1A, RPL9, MARS1, RSL24D1, FOXM1, HSP90AA1, RPS19, RPL3, HNRNPU, RPS24, ALDH18A1, RPS14, PSAT1, CETN3, TUBGCP2, CEP350, GRM3, CEP85L, HNRNPD, HLA-DRB1, TSC1, RPL10A, HNRNPAB,
RPL36, SBF1, ASNS, DCTN5, CALM2, CEP57, CEP76, VPS13B, RTCB, CCT2, GOLGA3, RNPS1, ANXA2, PLCG2, SFPQ, AHCTF1, ATP5F1A, GLG1, RPL15, SLC25A6, PABPC1, TUBGCP3, CEP128, CEP120, MYL6,
PKM, RPL18A, CRTAC1, DNAJC5, RPL5, RPS18, RFXAP, UBASH3B, KRT14, EDRF1, CEP250, CCHCR1, LDHA, HSPH1, CEP95, HSBP1, CSE1L, MPHOSPH9, TAPBP, EEF2, PSMD12, RPLP2, RPS7, RPS25, CARHSP1,
RPS3A, MYO18B, RPL11, PRPS1L1, TUBGCP6, TIMM50, RPL14, RTTN, CHAF1B, KRT2, NME7, DYNC1I2, SLF2, FASN, TRA2B, CALM3, CSNK1E, PON1, PLK1, CDK1, TUBGCP5, PCBP2, KRT1, HSPA8, PRKAR2A,
POC1B, PRKAR1A, ASCC3, POC1A, PCNT, MYH10, CEP192, HNRNPM, RPS16, CSNK1D, NUP62, CD44, RPS3, CCT4, DOCK7, YWHAB, PTGES3, WRAP73, PSMC2, NAT8, CEP57L1, PRDX1, IFNA21, RPL27, SLC35A2,
EIF4A1, RPS2, HYLS1, PCM1, IMPDH2, CRNKL1, PAFAH1B1, CEP135, IMMT, EDC4, CCDC77, CNTRL, DAZAP1, ACTG1, CEP41, PPIA, RPL31, SNRPD3, EEF1G, DYNLL1, MYH9, YWHAG, CEP131, ABCB10, RPL4,
ODF2, PABPC4, OAS1, MTHFD1, PFN1, PSMD13, SNRPF, POC5, HNRNPA3, RANBP1, CCP110, SNRPB2, KAT5, DYNC1H1, KRT10, CCT5, HNRNPA2B1, ELAVL1, CCSAP, SLC25A3, SERBP1, PRDX2, RPL7, RPS8, CETN2,
CCT7, LOC112694756, DDX56, POLR1A, CEP290, U2AF1, PPP2R3C, DHX9, PYCR2, DARS1, NPM1, PHGDH, GART, FAM161A, TRPV2, HNRNPC, ARHGEF39, AXIN2, DDX3X, SLC25A5, CEP72, CLTC, AKAP9, HAUS4, PAICS,
PSMD2, TCHP, AKNA, SF3B2, TCFL5, PTCRA, HAUS2, POTEF, IFI16, PGK1, RPS27, EPRS1, RPL32, RAVER1, RPL22, RPL7A, CALM1, RPL6, CEP70, HNRNPF, YWHAQ, DHX15, PTPN6, YWHAZ, TUBA4A,
RPL30, FLNB, CEP97, TARBP1, NAP1L1, RFXANK, TCP1, CEP152, ATXN7, LILRB1

Gene list: LYMPHOBLAST
